# Pvalb+ GABAergic Neuron 2 CL0000617

Organism: Homo sapiens
Source: Enrichr library Azimuth Cell Types 2021
Set type: marker genes of a cell type
Resource: https://azimuth.hubmapconsortium.org/

Genes (10):
- ALKAL2 (ALK and LTK ligand 2)
- ANKRD34B (ankyrin repeat domain 34B)
- GABRG1 (gamma-aminobutyric acid type A receptor subunit gamma1)
- GPR149 (G protein-coupled receptor 149)
- MYBPC1 (myosin binding protein C1)
- PALMD (palmdelphin)
- PVALB (parvalbumin)
- SHISA8 (shisa family member 8)
- TRPC6 (transient receptor potential cation channel subfamily C member 6)
- WNT16 (Wnt family member 16)
